Sarcoma, Experimental
Homo sapiens, Harmonizome dataset DisGeNET Gene-Disease Associations

Link: https://www.disgenet.org/browser/0/1/0/C0036216
Set type: disease
Association: gene-disease associations curated from genetic association studies
Measurement: genetic association by data aggregation from genome-wide association and other genetic association studies

Genes (7):
AGPS, EPO, FN1, KRAS, NRAS, SLC6A14, TNF
